4-(3-(2-propyl-3-hydroxy-4-acetyl)phenoxy)propyloxyphenoxy acetic acid
Homo sapiens, Harmonizome dataset CTD Gene-Chemical Interactions

Link: http://ctdbase.org/detail.go?type=chem&acc=C520164
Set type: chemical
Association: gene-chemical associations by manual literature curation
Measurement: association by literature curation

Genes (11):
AKT1, VEGFA, UCP2, ACTA2, COL3A1, PPARG, NOS3, RELA, PPARA, GYS2, PPARD
